Organism: Homo sapiens
Source: Probes & Drugs

Targets (5):
- GAA (alpha glucosidase): biochemical pActivity 4.25
- NPC1 (NPC intracellular cholesterol transporter 1): biochemical pActivity 5.45
- RAB9A (RAB9A, member RAS oncogene family): biochemical pActivity 6.0
- RORC (RAR related orphan receptor C): biochemical pActivity 6.5
- SMN1 (survival of motor neuron 1, telomeric): biochemical pActivity 4.95

Compound: WAY-645989
